MP_ABNORMAL_NEURAL_TUBE_MORPHOLOGY
Mus musculus, MSigDB 2026.2.Mm, Mammalian Phenotype Ontology

any structural anomaly of the hollow epithelial tube found on the dorsal side of the vertebrate embryo that develops into the central nervous system (i.e. brain and spinal cord)

Exact source: MP:0002151

Members (605):
2700049A03Rik, 4933427D14Rik, Abi1, Actg1, Adam10, Adar, Adgra2, Adnp, Afdn, Ago2, Akap17b, Aldh1a2, Alg10, Alkbh1, Alx1, Alx3, Ambra1, Amt, Anapc15, Ankmy2, Ankrd17, Apaf1, Apbb2, Apc, Aph1a,
Arhgap35, Arhgef7, Arid1a, Arid3b, Arl13b, Arnt, Arpc1a, Arpc5, Asf1a, Atmin, Atp1b1, Atp1b3, Atp2c1, Axin1, Axin2, B9d1, Bbox1, Bbs4, Bcl10, Bmp2, Bmp4, Bmpr1a, Brap, Brca1, Brca2,
Brd1, Brd2, C2cd3, Cab39, Calr, Casp8, Casp9, Cc2d2a, Ccdc160, Ccnf, Ccp110, Cdh2, Cdk20, Cdk8, Cdon, Cecr2, Celsr1, Cenpa, Cep152, Cep164, Cep55, Cep97, Cfl1, Cgn, Chchd1,
Chd7, Chmp5, Chordc1, Chp1, Chtop, Cited2, Cluap1, Cnbp, Cnnm2, Col2a1, Col5a2, Colgalt1, Commd9, Coq7, Cox18, Cpox, Crb2, Crebbp, Cript, Cripto, Crkl, Csde1, Csk, Csnk2a1, Ctbp2,
Ctnnal1, Ctu1, Cul5, Cux2, Cwc22, Cxadr, Cyfip1, Cyp26a1, Dact1, Dchs1, Dctn1, Ddx11, Ddx6, Deaf1, Dennd1a, Det1, Dhx29, Dhx30, Disp1, Dkk1, Dlc1, Dlg5, Dll1, Dll3, Dlx5,
Dlx6, Dnaaf2, Dnm1, Dnm1l, Dnmt1, Dnmt3b, Dnmt3l, Dph1, Dph3, Dpy30, Dsp, Dvl2, Dync2i2, Dync2li1, Dynll1, Dzip1, Edn3, Efna5, Efnb2, Egr1, Egr2, Ehbp1, Ehmt1, Ehmt2, Eloa,
Elp1, Emg1, Emsy, En1, Eng, Enpp2, Ep300, Ep400, Epb41l5, Epcam, Epha2, Erbb2, Erbb3, Erf, Ets1, F2r, Fadd, Faf2, Fam32a, Fat4, Fbln1, Fbxl5, Fbxw7, Fdft1, Fen1,
Ferd3l, Fgd5, Fgf3, Fgf8, Fgfr1, Fhod3, Fkbp1a, Fkbp8, Flrt3, Fn1, Folr1, Foxa2, Foxb1, Foxc1, Foxc2, Foxg1, Foxp4, Frem2, Fscn1, Fstl1, Furin, Fuz, Fzd3, G6pdx, Gas1,
Gas2l2, Gata3, Gata4, Gatad2a, Gbx2, Gcm2, Gcn1, Gen1, Gldc, Gli2, Gli3, Glmn, Glrx3, Gmeb2, Gnb1, Gnb1l, Gne, Got2, Gpatch8, Gpr161, Greb1l, Grhl2, Grhl3, Grip1, Gt(ROSA)26Sor,
Gtpbp8, Gxylt1, H2-Oa, Hacd2, Hand1, Hcfc1r1, Hes1, Hesx1, Hgs, Hhat, Hhip, Hibch, Hif1a, Hipk1, Hipk2, Hira, Hoxa1, Hoxa2, Hoxb1, Hoxb13, Hoxb2, Hus1, Ift122, Ift140, Ift172,
Ift25, Ift43, Ift46, Ift56, Ift57, Ift88, Inpp5e, Ints10, Intu, Ipmk, Ipo9, Isl1, Isyna1, Itga5, Itgb1, Itgb8, Itpk1, Jag1, Jak3, Jarid2, Jun, Junb, Kat2a, Kctd5, Kdm2a,
Kdm2b, Kdm6a, Kdm8, Kdr, Kif3a, Kif3b, Kif7, Kifbp, Kit, Kitl, Kmt2b, Kras, Krit1, Krt14, Lama5, Lamc1, Laptm4b, Larp7, Lasp1, Lats2, Lbx1, Ldb1, Lemd2, Lep, Lhx1,
Lias, Lipt2, Llgl1, Lmo2, Lmo4, Lmx1a, Lmx1b, Lrp2, Lrp6, Ltbp1, Luzp1, Mab21l2, Mafb, Map3k4, Map3k7, Marcks, Marcksl1, Mbd4, Mbd6, Mdfi, Mdh2, Mdm4, Med1, Med12, Med23,
Med24, Med31, Men1, Mesp1, Mesp2, Mgat1, Mib1, Mks1, Mllt10, Mrtfb, Msgn1, Msl1, Msx1, Mthfd1, Mthfd1l, Mtor, Mttp, Myb, Myc, Mycn, Myo10, Myo9a, Nalcn, Nat2, Nckap1,
Ncstn, Ndrg3, Ndufb5, Nedd4, Nf1, Nmnat2, Nodal, Nog, Notch1, Noto, Nr6a1, Nsmce2, Nufip2, Numb, Nup133, Nup50, Nxn, Opa1, Otx2, Ovol2, Pak2, Pak4, Palld, Patz1, Pax2,
Pax3, Pax9, Pccb, Pcgf1, Pcnp, Pcnt, Pcsk5, Pdgfc, Pdgfra, Pdhb, Pgap1, Pgap2, Pgm1, Phactr4, Phgdh, Phox2b, Pibf1, Pigq, Pip5k1c, Pkd1, Pkdcc, Pkmyt1, Pkn2, Plagl1, Plk4,
Plod3, Plpp3, Plxnb2, Pmm2, Pnpla6, Pofut1, Pole2, Pole4, Polr2e, Por, Ppfibp1, Ppox, Ppp1r35, Prdm15, Prickle1, Prrc2c, Prrx1, Psmg1, Ptch1, Pten, Ptf1a, Ptk2, Ptk7, Ptpn11, Ptpn12,
Ptpn9, Pygo2, Qki, Rab23, Rad17, Rad51d, Rad54l2, Rad9a, Rad9b, Raf1, Ranbp1, Rapgef1, Rapgef2, Rax, Rbbp4, Rbl2, Rbm12, Rbm22, Rc3h1, Rere, Ret, Rev3l, Rfx4, Rgl1, Rgma,
Rnf111, Robo2, Robo3, Rpgrip1l, Rpl38, Rprd2, Rps7, Rraga, Rrn3, Rtel1, Rttn, Rybp, Sall2, Sall4, Sass6, Scnn1a, Scrib, Scube1, Sec23a, Sec24b, Serpinh1, Sestd1, Set, Setd2, Sfmbt2,
Sfr1, Sh3pxd2b, Shb, Shh, Shroom3, Sinhcaf, Six1, Six3, Ski, Slc25a1, Slc25a11, Slc25a19, Slc25a32, Slc30a9, Slc31a1, Slc35b4, Slc39a4, Slc40a1, Smad1, Smad5, Smarcc1, Smg5, Snai2, Snx13, Snx3,
Sowahb, Sox10, Sox4, Sp2, Sp8, Specc1l, Spint2, Sptan1, Srd5a3, Ss18, Ssbp3, Stil, Stip1, Stk11, Strap, Sufu, Supt20, Suz12, T, Taf12, Tbc1d32, Tbr1, Tbx20, Tbx6, Tcof1,
Tctn1, Tctn2, Tctn3, Tedc2, Tenm4, Terc, Tet1, Tfap2a, Tfb1m, Tfg, Tfrc, Tgds, Tgfb1, Tgfb2, Tgfbr1, Tmed2, Tmem107, Tmem132a, Tmem231, Tmem67, Tmem70, Traf3ip1, Traf4, Trim28, Trim59,
Trim71, Trp53bp2, Trpm6, Tsc1, Tsc2, Ttbk2, Ttc21b, Tulp3, Twist1, Txn2, Txnrd1, Ubc, Ube2f, Ubr2, Ubtf, Ufsp2, Uggt1, Uhrf1, Unc5b, Uqcc3, Urm1, Usp9x, Utp4, Vangl2, Vcan,
Vcl, Vit, Vrtn, Wasl, Wdpcp, Wdr11, Wls, Wnt1, Wnt3a, Xbp1, Xist, Xpo1, Xpo5, Xrcc2, Xrn1, Ybx1, Zc3h11a, Zc3h4, Zdhhc15, Zeb1, Zeb2, Zfp148, Zfp36l1, Zfp568, Zfp710,
Zic2, Zic3, Zic5, Zmym2, Znrf3
